Organism: Mus musculus
Source: miEAA, GO Annotations indirect mature

microRNAs (113):
mmu-miR-129-1-3p, mmu-miR-7b-5p, mmu-miR-3112-5p, mmu-miR-3473a, mmu-miR-668-3p, mmu-miR-148a-3p, mmu-miR-181a-5p, mmu-miR-212-3p, mmu-miR-297a-5p, mmu-miR-692, mmu-miR-466o-3p, mmu-miR-3089-5p, mmu-miR-216b-5p, mmu-miR-3064-5p, mmu-miR-22-3p, mmu-miR-3473d, mmu-let-7e-5p, mmu-miR-5135, mmu-miR-466m-3p, mmu-miR-721, mmu-miR-10a-5p, mmu-miR-466i-3p, mmu-miR-882, mmu-miR-29b-3p, mmu-miR-5108,
mmu-miR-34c-5p, mmu-miR-467f, mmu-miR-132-3p, mmu-miR-152-3p, mmu-miR-219a-5p, mmu-miR-5125, mmu-miR-339-5p, mmu-miR-1187, mmu-miR-466e-5p, mmu-miR-376b-3p, mmu-miR-669c-3p, mmu-miR-301b-3p, mmu-miR-129-2-3p, mmu-miR-297c-5p, mmu-miR-223-3p, mmu-miR-30e-5p, mmu-miR-24-3p, mmu-miR-7073-3p, mmu-miR-669a-3p, mmu-miR-136-5p, mmu-miR-3085-3p, mmu-miR-669o-3p, mmu-miR-17-5p, mmu-miR-297b-5p, mmu-let-7b-5p,
mmu-miR-149-5p, mmu-miR-5114, mmu-miR-15a-5p, mmu-miR-362-5p, mmu-miR-511-3p, mmu-miR-331-3p, mmu-miR-1195, mmu-miR-542-3p, mmu-miR-3090-3p, mmu-miR-2136, mmu-miR-34b-5p, mmu-miR-148b-3p, mmu-miR-329-3p, mmu-miR-544-5p, mmu-miR-541-5p, mmu-miR-1896, mmu-miR-758-3p, mmu-miR-3966, mmu-miR-466d-5p, mmu-miR-17-3p, mmu-miR-1970, mmu-miR-466p-5p, mmu-miR-124-3p, mmu-miR-26a-5p, mmu-miR-377-3p,
mmu-miR-466f-3p, mmu-miR-3087-3p, mmu-miR-495-3p, mmu-miR-466a-5p, mmu-miR-3110-5p, mmu-miR-342-3p, mmu-miR-3103-3p, mmu-miR-3470a, mmu-miR-3100-3p, mmu-miR-466k, mmu-miR-130b-3p, mmu-miR-425-5p, mmu-miR-125a-3p, mmu-miR-185-5p, mmu-miR-324-3p, mmu-miR-1955-5p, mmu-miR-466l-5p, mmu-miR-290a-5p, mmu-miR-292a-5p, mmu-miR-9-5p, mmu-miR-19b-3p, mmu-miR-669a-3-3p, mmu-miR-466q, mmu-miR-706, mmu-miR-130a-3p,
mmu-miR-1192, mmu-miR-10b-5p, mmu-miR-3078-5p, mmu-miR-674-5p, mmu-miR-362-3p, mmu-miR-504-5p, mmu-miR-466i-5p, mmu-miR-301a-3p, mmu-miR-1198-5p, mmu-miR-6365, mmu-miR-29a-3p, mmu-miR-340-5p, mmu-miR-203-3p

microRNA set: protein transport (GO:0015031)
